Organism: Homo sapiens
Source: ChEA3 tissue library, osteoblast
Content: genes co-expressed with the factor in samples of this tissue

Co-expressed genes (300):
SP8, TRIM71, IFITM5, XXYAC-YRM2136_A.2, AC110615.1, RP11-92K2.2, ABC7-42391500H16.4, AC009506.2, BTF3L4P2, NDST3, LKAAEAR1, RPL26P19, RP11-727F15.14, ZSWIM5P1, FGFBP3, AC018755.16, RALYL, ULK4P1, KRT10-AS1, RP11-81A22.5, MBIP, RPL32P29, AC104131.1, LYRM1, CALML4,
RP11-734J24.1, CTD-2349B8.1, DNAJC12, SUMO2P17, FTH1P19, LAMP3, SAMD7, MAGEA9B, RPS7P10, PMS2P1, METTL18, RBP2, SUPT3H, NMI, PIGBOS1, RP3-375P9.2, C18ORF21, MCEE, ATF4P3, ADPRM, RAB4A, BNIP3P9, C6orf52, C2orf76, ZNF232,
SLCO1B1, PCDHA5, SATL1, FAM184A, PRORSD1P, MRPS31, RPL6, MMP23A, KLF2P4, AC010091.1, SMIM1, ANGPTL8, RP11-108M9.5, INKA1, FAR2P4, RP11-83J16.1, CTD-3051L14.13, TMEM242, NPY1R, POTEF, MRPL30P1, SDHAF3, PKIB, NOX1, RSL24D1,
DCPH1, SVBP, KLRC3, ST20, C1orf53, LRRC37A14P, METTL23, DYNLT2B, CDNF, TRIM53AP, RP11-96F8.1, PRYP3, RP11-151G12.2, DPH5, MLIP, TFAP2B, CMC4, EID2, SMIM19, RAC3, AC022153.1, IGHD, PRLHR, ZNF32, KLF2P1,
PCDHA3, CH17-124M20.1, RP11-366M4.17, SAP18P2, TSTD3P, GOLGA7, CFAP141, ST6GAL2, STKLD1, SFRP2, AC004967.7, TMEM52, ATP23, RPS2P46, PIGC, B3GNT5, AC131097.4, SPDYE4, TNFRSF6B, MARCHF5, MEIG1, RP11-419C19.1, IFTAP, BNIP3P27, AC245100.1,
H3-3A, BEX5, TYRP1, PEX11G, FAR2P2, FLYWCH2, RP11-603J24.7, SMIM20, NF1P8, DPPA4, FBLL1, LSM1, SNAP29, PCDHA14, LUZP6, CACNA1H, RPS2P7, RP1-296G17.3, RPS2P5, C1D, LYZL2, SNX18P4, PAX6, S1PR4, RPL21P28,
TMEM243, TMEM60, LYSET, MEF2B, SFT2D3, CCNG2P1, PRAMEF1, NUDT8, RPL24P7, E2F6P4, SDHD, MED15P8, REM2, UBTFL3, HSD3B1, FIBIN, RP1-190J20.2, RP11-476I15.6, HERC2P11, PMAIP1, RP11-169D4.3, KRT126P, FRZB, RP13-726E6.2, CRYBA1,
ZBED8, AP000580.1, OR51E1, RP11-343H5.4, RP11-597D13.7, ACTR3BP2, CLEC2A, SEC11A, HBQ1, APOM, PURG, GUCA2B, CTB-25J19.1, DEFB4B, RPS27P25, BCL9P1, RP11-98P2.1, MTCYBP29, C8orf44, COL9A2, CTD-2037K23.1, PPP2R3C, AC009892.2, AC079907.1, AC138623.1,
BCRP6, DUXAP3, KRT18P43, RBMY1F, RP11-10F11.3, RP11-393B14.2, RP11-507F16.1, RP11-812E19.13, ELOCP12, ELOCP6, TRAPPC2P7, TRBV7-7, VN1R65P, AF228730.5, CTB-49A3.1, DHFRP2, FLT1P1, HMGN2P22, LOC401913, MED13P1, MTND1P17, OR4A21P, RHAG, RP11-104D21.2, RP11-12N13.2,
RP11-191L9.5, RP11-368M16.8, RP11-399L7.3, RP11-424I3.1, RP11-463J7.3, RP11-488I4.2, RPL12P5, RPSAP65, GU182352.1, SOX14, RP11-630H24.3, GOLGA5P1, RP11-515C16.1, UGT2B28, CYP4F44P, FAR2P1, RP11-247I13.6, RBMY1J, LHX3, TRAPPC6A, OSBPL9P4, HIKESHI, RP13-608F4.5, ATE1OSP, LGALS7,
TRAJ42, RP11-347C12.8, HMX2, ZNF965P, RP11-158I3.1, RASA4CP, OR51A8P, MARK2P5, AC009541.1, TRAJ16, RPL7AP66, MTCO3P20, RP11-496B10.1, C2orf78, CKS1BP7, UBE2WP1, DRD5, CRB1, TMPRSS11E, RP11-62C3.10, OR4A5, RP11-427E4.1, ADAM2, FRG2IP, OR4C7P,
RP11-3K16.1, RP11-639F1.2, TRIM43B, AC138517.5, FGFR1OP2, AC006326.3, RP5-1128N12.2, RPL7P1, OR7A15P, RAB28P1, IGHV1-3, AC073476.1, RP11-218F4.2, OR6C64P, RP1-101K10.4, RP11-134L4.2, PAIP1, FAM30B, MTCO2P31, RPS23P6, CHCHD4P4, KRT18P3, CTD-2396E7.7, LL22NC03-88E1.17, PIGH

Transcription factor: HESX1 (HESX homeobox 1)
